Bifid uvula
Homo sapiens, Human Phenotype Ontology gene annotations

Uvula separated into two parts most easily seen at the tip.

Identifier: HP:0000193
Synonyms: Bifid palatine uvula; Cleft of uvula; Cleft uvula; Forked uvula; Split uvula; Uvula bifida
Parent terms: is a Abnormal uvula morphology

Genes with this phenotype in their diseases (174):
- ALG3 (ALG3 alpha-1,3- mannosyltransferase): ALG3-congenital disorder of glycosylation (OMIM:601110)
- ALG9: ALG9-CDG (ORPHA:79328, occasional)
- AMER1: Osteopathia striata-cranial sclerosis syndrome (ORPHA:2780, frequent); osteopathia striata with cranial sclerosis (OMIM:300373)
- AMMECR1: midface hypoplasia, hearing impairment, elliptocytosis, and nephrocalcinosis (OMIM:300990, 2/2)
- AMOTL1: craniofaciocardiohepatic syndrome (OMIM:621192, 4/4)
- ARMC9: Joubert syndrome 30 (OMIM:617622, 1/11)
- ASPH: facial dysmorphism-lens dislocation-anterior segment abnormalities-spontaneous filtering blebs syndrome (OMIM:601552, 1/7)
- ATP6V1B2: Zimmermann-Laband syndrome (ORPHA:3473, occasional)
- B3GALNT2 (beta-1,3-N-acetylgalactosaminyltransferase 2): Walker-Warburg syndrome (ORPHA:899, occasional)
- B4GALT7: Ehlers-Danlos syndrome, spondylodysplastic type, 1 (OMIM:130070, 4/31)
- B4GAT1: Walker-Warburg syndrome (ORPHA:899, occasional)
- B9D2: Meckel syndrome, type 10 (OMIM:614175, 1/1)
- BCOR: microphthalmia, syndromic 2 (OMIM:300166, 2/3)
- BGN: Meester-Loeys syndrome (OMIM:300989, 1/7)
- BIN1: Autosomal recessive centronuclear myopathy (ORPHA:169186, occasional)
- BMP4 (bone morphogenetic protein 4): microphthalmia with brain and digit anomalies (OMIM:607932)
- CDC45: Ear-patella-short stature syndrome (ORPHA:2554, occasional)
- CDC6: Ear-patella-short stature syndrome (ORPHA:2554, occasional)
- CDH11: Elsahy-Waters syndrome (OMIM:211380); Branchioskeletogenital syndrome (ORPHA:1299, very frequent)
- CDON: Midline interhemispheric variant of holoprosencephaly (ORPHA:93926, frequent); Lobar holoprosencephaly (ORPHA:93924, occasional); Alobar holoprosencephaly (ORPHA:93925, frequent); 1 more
- CDT1: Ear-patella-short stature syndrome (ORPHA:2554, occasional)
- CHD4: Sifrim-Hitz-Weiss syndrome (OMIM:617159, 1/5)
- COL11A1: Stickler syndrome type 2 (OMIM:604841, 1/32); Marshall syndrome (OMIM:154780, 4/9)
- COL11A2: Autosomal recessive otospondylomegaepiphyseal dysplasia (ORPHA:1427, frequent)
- COL2A1: spondyloepiphyseal dysplasia congenita (OMIM:183900, 2/93); Stickler syndrome type 1 (OMIM:108300, 11/47)
- COL4A1: Walker-Warburg syndrome (ORPHA:899, occasional)
- CRIPTO: Midline interhemispheric variant of holoprosencephaly (ORPHA:93926, frequent); Lobar holoprosencephaly (ORPHA:93924, occasional); Alobar holoprosencephaly (ORPHA:93925, frequent); 1 more
- CRPPA: Walker-Warburg syndrome (ORPHA:899, occasional)
- CTNNB1: Osteopathia striata-cranial sclerosis syndrome (ORPHA:2780, frequent)
- CUL3: neurodevelopmental disorder with or without autism or seizures (OMIM:619239, 1/3)
- DAG1: Walker-Warburg syndrome (ORPHA:899, occasional)
- DDX3X (DEAD-box helicase 3 X-linked): intellectual disability, X-linked 102 (OMIM:300958, 1/5)
- DDX59: orofaciodigital syndrome V (OMIM:174300, 4/6); Orofaciodigital syndrome type 5 (ORPHA:2919, occasional)
- DHCR24: Desmosterolosis (ORPHA:35107, very frequent)
- DHCR7: Smith-Lemli-Opitz syndrome (OMIM:270400, 1/3)
- DISP1: Midline interhemispheric variant of holoprosencephaly (ORPHA:93926, frequent); Lobar holoprosencephaly (ORPHA:93924, occasional); Alobar holoprosencephaly (ORPHA:93925, frequent); 1 more
- DLG3: intellectual developmental disorder, X-linked 90 (OMIM:300850, 1/8)
- DLK1: Temple syndrome due to maternal uniparental disomy of chromosome 14 (ORPHA:96184, occasional)
- DLL1 (delta like canonical Notch ligand 1): Midline interhemispheric variant of holoprosencephaly (ORPHA:93926, frequent); Lobar holoprosencephaly (ORPHA:93924, occasional); Alobar holoprosencephaly (ORPHA:93925, frequent); 1 more
- EDN1: Auriculocondylar syndrome (ORPHA:137888, frequent); auriculocondylar syndrome 3 (OMIM:615706, 2/9)
- EIF4A3 (eukaryotic translation initiation factor 4A3): Richieri Costa-Pereira syndrome (ORPHA:3102, occasional); Richieri Costa-Pereira syndrome (OMIM:268305)
- EYA1: branchiootorenal syndrome 1 (OMIM:113650)
- FBXO11: intellectual developmental disorder with dysmorphic facies and behavioral abnormalities (OMIM:618089, 1/20)
- FGF10: Lacrimoauriculodentodigital syndrome (ORPHA:2363, very rare)
- FGF8: Midline interhemispheric variant of holoprosencephaly (ORPHA:93926, frequent); Lobar holoprosencephaly (ORPHA:93924, occasional); Alobar holoprosencephaly (ORPHA:93925, frequent); 1 more
- FGFR1: Lobar holoprosencephaly (ORPHA:93924, occasional); Semilobar holoprosencephaly (ORPHA:220386, frequent)
- FGFR2: Saethre-Chotzen syndrome (ORPHA:794, occasional); Apert syndrome (ORPHA:87, occasional); Beare-Stevenson cutis gyrata syndrome (OMIM:123790, 1/1); 2 more
- FGFR3: Saethre-Chotzen syndrome (ORPHA:794, occasional); Lacrimoauriculodentodigital syndrome (ORPHA:2363, very rare)
- FILIP1: neuromuscular disorder, congenital, with dysmorphic facies (OMIM:620775, 2/5)
- FKRP: Walker-Warburg syndrome (ORPHA:899, occasional)
- FKTN: Walker-Warburg syndrome (ORPHA:899, occasional)
- FLNA: Frontometaphyseal dysplasia (ORPHA:1826, occasional)
- FOXH1: Midline interhemispheric variant of holoprosencephaly (ORPHA:93926, frequent); Lobar holoprosencephaly (ORPHA:93924, occasional); Alobar holoprosencephaly (ORPHA:93925, frequent); 1 more
- FOXI3: craniofacial microsomia 2 (OMIM:620444, 1/10)
- FTO: lethal polymalformative syndrome, Boissel type (OMIM:612938, 3/6)
- GAS1: Midline interhemispheric variant of holoprosencephaly (ORPHA:93926, frequent); Lobar holoprosencephaly (ORPHA:93924, occasional); Alobar holoprosencephaly (ORPHA:93925, frequent); 1 more
- GJA5: chromosome 1q21.1 deletion syndrome (OMIM:612474, 1/21)
- GJA8: chromosome 1q21.1 deletion syndrome (OMIM:612474, 1/21)
- GLI2: Midline interhemispheric variant of holoprosencephaly (ORPHA:93926, frequent); Lobar holoprosencephaly (ORPHA:93924, occasional); Alobar holoprosencephaly (ORPHA:93925, frequent); 1 more
- GLI3: Pallister-Hall syndrome (ORPHA:672, frequent)
- GMNN: Ear-patella-short stature syndrome (ORPHA:2554, occasional)
- GNAI3: Auriculocondylar syndrome (ORPHA:137888, frequent)
- GRHL3: Bifid uvula (ORPHA:99771, obligate); Submucosal cleft palate (ORPHA:155878, frequent); Van der Woude syndrome (ORPHA:888, occasional)
- HAAO: vertebral, cardiac, renal, and limb defects syndrome 1 (OMIM:617660, 1/2)
- HNRNPK: Neurodevelopmental disorder-craniofacial dysmorphism-cardiac defect-skeletal anomalies syndrome due to a point mutation (ORPHA:453504, occasional); Au-Kline syndrome (OMIM:616580, 1/2); Neurodevelopmental disorder-craniofacial dysmorphism-cardiac defect-skeletal anomalies syndrome due to 9q21.3 microdeletion (ORPHA:352665, occasional)
- HYAL1: mucopolysaccharidosis type 9 (OMIM:601492, 1/1)
- HYLS1: Hydrolethalus (ORPHA:2189, frequent)
- IFT140: short-rib thoracic dysplasia 9 with or without polydactyly (OMIM:266920, 1/1)
- IGBP1 (immunoglobulin binding protein 1): corpus callosum, agenesis of, with impaired intellectual development, ocular coloboma, and micrognathia (OMIM:300472, 1/2)
- INTS11: neurodevelopmental disorder with motor and language delay, ocular defects, and brain abnormalities (OMIM:620428, 1/1)
- IPO8: VISS syndrome (OMIM:619472, 5/28); Loeys-Dietz syndrome (ORPHA:60030, frequent)
- IRF6: autosomal dominant popliteal pterygium syndrome (OMIM:119500, 2/6); van der Woude syndrome 1 (OMIM:119300, 2/24); Van der Woude syndrome (ORPHA:888, occasional)
- ITGAV: immune dysregulation, neurodevelopmental defects, and colitis (OMIM:621375, 1/2)
- KAT6B: Blepharophimosis-intellectual disability syndrome, SBBYS type (ORPHA:3047, frequent)
- KCNH1: Zimmermann-Laband syndrome (ORPHA:3473, occasional)
- KCNK9: Birk-Barel syndrome (OMIM:612292, 1/19)
- KCNN3: Zimmermann-Laband syndrome 3 (OMIM:618658, 1/3); Zimmermann-Laband syndrome (ORPHA:3473, occasional)
- KCTD1 (potassium channel tetramerization domain containing 1): scalp-ear-nipple syndrome (OMIM:181270, 1/17)
- KDM2B: neurodevelopmental disorder with congenital cardiac defects and variable renal and ocular abnormalities (OMIM:621474, 1/1)
- KDM6A: Kabuki syndrome 1 (OMIM:147920, 2/3)
- KDM6B: neurodevelopmental disorder with coarse facies and mild distal skeletal abnormalities (OMIM:618505, 1/1)
- KIF14: lethal fetal cerebrorenogenitourinary agenesis/hypoplasia syndrome (OMIM:616258, 1/2)
- KIF7: acrocallosal syndrome (OMIM:200990, 2/59); Hydrolethalus (ORPHA:2189, frequent)
- KMT2C: Kleefstra syndrome 2 (OMIM:617768, 1/6)
- KMT2D: choanal atresia-athelia-hypothyroidism-delayed puberty-short stature syndrome (OMIM:620186, 1/9); Kabuki syndrome 1 (OMIM:147920, 2/3)
- LARGE1: Walker-Warburg syndrome (ORPHA:899, occasional)
- MAP3K7: frontometaphyseal dysplasia 2 (OMIM:617137, 5/17); Frontometaphyseal dysplasia (ORPHA:1826, occasional)
- MEG3: Temple syndrome due to maternal uniparental disomy of chromosome 14 (ORPHA:96184, occasional)
- METTL23: intellectual developmental disorder, autosomal recessive 44 (OMIM:615942, 1/3)
- MSL2: Karayol-Borroto-Haghshenas neurodevelopmental syndrome (OMIM:620985, 1/25)
- MYL11: arthrogryposis, distal, type 1C (OMIM:619110, 1/8)
- NODAL: Midline interhemispheric variant of holoprosencephaly (ORPHA:93926, frequent); Lobar holoprosencephaly (ORPHA:93924, occasional); Alobar holoprosencephaly (ORPHA:93925, frequent); 1 more
- ORC1: Ear-patella-short stature syndrome (ORPHA:2554, occasional)
- ORC4: Ear-patella-short stature syndrome (ORPHA:2554, occasional)
- ORC6: Ear-patella-short stature syndrome (ORPHA:2554, occasional)
- PAN2: developmental delay with variable cardiac and renal congenital anomalies and dysmorphic facies (OMIM:621384, 1/5)
- PGAP1: intellectual disability, autosomal recessive 42 (OMIM:615802, 1/2)
- PGAP2: Hyperphosphatasia-intellectual disability syndrome (ORPHA:247262, occasional)
- PGAP3: Hyperphosphatasia-intellectual disability syndrome (ORPHA:247262, occasional)
- PGM1: PGM1-congenital disorder of glycosylation (OMIM:614921, 17/30)
- PIEZO2 (piezo type mechanosensitive ion channel component 2): Gordon syndrome (OMIM:114300); Marden-Walker syndrome (ORPHA:2461, very frequent)
- PIGL: Hyperphosphatasia-intellectual disability syndrome (ORPHA:247262, occasional)
- PIGO: Hyperphosphatasia-intellectual disability syndrome (ORPHA:247262, occasional)
- PIGV: Hyperphosphatasia-intellectual disability syndrome (ORPHA:247262, occasional)
- PIGW: Hyperphosphatasia-intellectual disability syndrome (ORPHA:247262, occasional)
- PIGY: Hyperphosphatasia-intellectual disability syndrome (ORPHA:247262, occasional)
- PLCB4: Auriculocondylar syndrome (ORPHA:137888, frequent)
- PLCH1: Alobar holoprosencephaly (ORPHA:93925, frequent)
- POGZ (pogo transposable element derived with ZNF domain): intellectual disability-microcephaly-strabismus-behavioral abnormalities syndrome (OMIM:616364, 2/15)
- POLA1 (DNA polymerase alpha 1, catalytic subunit): X-linked intellectual disability, van Esch type (OMIM:301030, 1/9)
- POMGNT1: Walker-Warburg syndrome (ORPHA:899, occasional)
- POMGNT2 (protein O-linked mannose N-acetylglucosaminyltransferase 2 (beta 1,4-)): Walker-Warburg syndrome (ORPHA:899, occasional)
- POMK: Walker-Warburg syndrome (ORPHA:899, occasional)
- POMT1: Walker-Warburg syndrome (ORPHA:899, occasional)
- POMT2 (protein O-mannosyltransferase 2): Walker-Warburg syndrome (ORPHA:899, occasional)
- PPP1CB: Noonan syndrome-like disorder with loose anagen hair 2 (OMIM:617506, 1/8)
- PTCH1: Midline interhemispheric variant of holoprosencephaly (ORPHA:93926, frequent); Lobar holoprosencephaly (ORPHA:93924, occasional); Alobar holoprosencephaly (ORPHA:93925, frequent); 1 more
- PTDSS1: Lenz-Majewski hyperostotic dysplasia (ORPHA:2658, occasional)
- RECQL4: Baller-Gerold syndrome (OMIM:218600)
- RFX7: intellectual developmental disorder, autosomal dominant 71, with behavioral abnormalities (OMIM:620330, 1/14)
- RNU4-2: neurodevelopmental disorder with hypotonia, brain anomalies, distinctive facies, and absent language (OMIM:620851, 1/40)
- RNU4ATAC: Microcephalic osteodysplastic primordial dwarfism types I and III (ORPHA:2636, frequent)
- RPL5: Diamond-Blackfan anemia 6 (OMIM:612561)
- RPS23: brachycephaly, trichomegaly, and developmental delay (OMIM:617412, 1/2)
- RPS28: Diamond-Blackfan anemia 15 with mandibulofacial dysostosis (OMIM:606164, 1/2)
- RTL1: Temple syndrome due to maternal uniparental disomy of chromosome 14 (ORPHA:96184, occasional)
- RXYLT1: Walker-Warburg syndrome (ORPHA:899, occasional)
- RYR1: Autosomal recessive centronuclear myopathy (ORPHA:169186, occasional)
- SATB2: SATB2-associated syndrome due to a pathogenic variant (ORPHA:576283, occasional)
- SEC23A: craniolenticulosutural dysplasia (OMIM:607812, occasional)
- SELENOI: Autosomal recessive complex spastic paraplegia due to Kennedy pathway dysfunction (ORPHA:506353, frequent); spastic paraplegia 81, autosomal recessive (OMIM:618768, 2/4)
- SEPHS1: Ververi-Brady syndrome 2 (OMIM:621325, 1/7)
- SEPTIN9: Neuralgic amyotrophy (ORPHA:2901, occasional)
- SHH: holoprosencephaly 3 (OMIM:142945); Midline interhemispheric variant of holoprosencephaly (ORPHA:93926, frequent); Lobar holoprosencephaly (ORPHA:93924, occasional); 2 more
- SHMT2: neurodevelopmental disorder with cardiomyopathy, spasticity, and brain abnormalities (OMIM:619121, 1/5)
- SIAH1: Buratti-Harel syndrome (OMIM:619314, 1/5)
- SIX1: branchiootorenal syndrome 1 (OMIM:113650)
- SIX3: Midline interhemispheric variant of holoprosencephaly (ORPHA:93926, frequent); Lobar holoprosencephaly (ORPHA:93924, occasional); Alobar holoprosencephaly (ORPHA:93925, frequent); 2 more
- SKIC3: trichohepatoenteric syndrome 1 (OMIM:222470)
- SLC39A13 (solute carrier family 39 member 13): Ehlers-Danlos syndrome, spondylodysplastic type, 3 (OMIM:612350, 3/8)
- SMAD2: Loeys-Dietz syndrome 6 (OMIM:619656, 1/14); Loeys-Dietz syndrome (ORPHA:60030, frequent)
- SMAD3: Aneurysm-osteoarthritis syndrome (ORPHA:284984, frequent); aneurysm-osteoarthritis syndrome (OMIM:613795, 14/46); Loeys-Dietz syndrome (ORPHA:60030, frequent)
- SMAD4: Myhre syndrome (ORPHA:2588, occasional)
- SMARCD1: Coffin-Siris syndrome 11 (OMIM:618779, 1/5)
- SMC1A: Semilobar holoprosencephaly (ORPHA:220386, frequent)
- SMCHD1: Hyposmia-nasal and ocular hypoplasia-hypogonadotropic hypogonadism syndrome (ORPHA:2250, occasional)
- SMPD4: neurodevelopmental disorder with microcephaly, arthrogryposis, and structural brain anomalies (OMIM:618622, 1/21)
- SMS (spermine synthase): intellectual developmental disorder, X-linked, syndromic, Snyder-Robinson type (OMIM:309583)
- SNRPN: Prader-Willi syndrome due to translocation (ORPHA:177907, occasional)
- SON: ZTTK syndrome (OMIM:617140, 1/7); ZTTK syndrome (ORPHA:500150, occasional)
- SPEG: Autosomal recessive centronuclear myopathy (ORPHA:169186, occasional); myopathy, centronuclear, 5 (OMIM:615959, 1/3)
- STAC3: Native American myopathy (ORPHA:168572, occasional)
- STAG2: Mullegama-Klein-Martinez syndrome (OMIM:301022, 1/1); Alobar holoprosencephaly (ORPHA:93925, frequent); Semilobar holoprosencephaly (ORPHA:220386, frequent)
- STIL: Midline interhemispheric variant of holoprosencephaly (ORPHA:93926, frequent); Lobar holoprosencephaly (ORPHA:93924, occasional); Alobar holoprosencephaly (ORPHA:93925, frequent); 1 more
- SUPT16H: neurodevelopmental disorder with dysmorphic facies and thin corpus callosum (OMIM:619480, 1/5)
- TBCE: hypoparathyroidism-retardation-dysmorphism syndrome (OMIM:241410)
- TBX1: DiGeorge syndrome (OMIM:188400)
- TBX22: cleft palate with or without ankyloglossia, X-linked (OMIM:303400)
- TCTN3: Orofaciodigital syndrome type 4 (ORPHA:2753, frequent)
- TGDS: Catel-Manzke syndrome (OMIM:616145, 1/7)
- TGFB2: Loeys-Dietz syndrome (ORPHA:60030, frequent); Loeys-Dietz syndrome 4 (OMIM:614816, 3/3)
- TGFB3: Rienhoff syndrome (OMIM:615582, 13/45); Loeys-Dietz syndrome (ORPHA:60030, frequent)
- TGFBR1 (transforming growth factor beta receptor 1): Loeys-Dietz syndrome (ORPHA:60030, frequent); Loeys-Dietz syndrome 1 (OMIM:609192, 30/34)
- TGFBR2: Loeys-Dietz syndrome 2 (OMIM:610168, 12/15); Loeys-Dietz syndrome (ORPHA:60030, frequent)
- TGIF1: Midline interhemispheric variant of holoprosencephaly (ORPHA:93926, frequent); Lobar holoprosencephaly (ORPHA:93924, occasional); Alobar holoprosencephaly (ORPHA:93925, frequent); 1 more
- TP63: Rapp-Hodgkin syndrome (OMIM:129400); limb-mammary syndrome (OMIM:603543); Limb-mammary syndrome (ORPHA:69085, occasional)
- TTN: Autosomal recessive centronuclear myopathy (ORPHA:169186, occasional)
- TWIST1: Saethre-Chotzen syndrome (ORPHA:794, occasional)
- TXNL4A: choanal atresia-hearing loss-cardiac defects-craniofacial dysmorphism syndrome (OMIM:608572, 2/14)
- UBB (ubiquitin B): Bifid uvula (ORPHA:99771, obligate); Submucosal cleft palate (ORPHA:155878, frequent)
- USP9X: intellectual developmental disorder, X-linked 99, syndromic, female-restricted (OMIM:300968, 5/17)
- XYLT1: Desbuquois dysplasia 2 (OMIM:615777, very rare)
- ZEB2: Mowat-Wilson syndrome due to a ZEB2 point mutation (ORPHA:261552, very rare); Mowat-Wilson syndrome due to monosomy 2q22 (ORPHA:261537, very rare)
- ZIC2: Midline interhemispheric variant of holoprosencephaly (ORPHA:93926, frequent); Lobar holoprosencephaly (ORPHA:93924, occasional); Alobar holoprosencephaly (ORPHA:93925, frequent); 1 more

Genes in whose patients this phenotype was looked for and not seen (3):
- EMILIN1 (elastin microfibril interfacer 1): arterial tortuosity-bone fragility syndrome (OMIM:620908, 0/5)
- SLC2A10 (solute carrier family 2 member 10): arterial tortuosity syndrome (OMIM:208050, 0/14)
- TGFBR1 : multiple self-healing squamous epithelioma (OMIM:132800, 0/18)
